Spindle Cell Lipoma
Homo sapiens, Harmonizome dataset DisGeNET Gene-Disease Associations

A lipoma that is an asymptomatic, slow-growing subcutaneous tumor that has a predilection for the posterior back, neck, and shoulders of older men. (Human Disease Ontology, DOID_10184)

Link: https://www.disgenet.org/browser/0/1/0/C0334474
Set type: disease
Association: gene-disease associations curated from genetic association studies
Measurement: genetic association by data aggregation from genome-wide association and other genetic association studies

Genes (8):
ACTB CD34 FOXO1 MDM2 S100A1 S100B STAT6 VIM
